Gene set: inositol 1,4,5 trisphosphate binding
Species: Homo sapiens
Database: Harmonizome dataset GO Molecular Function Annotations 2023
Description: Interacting selectively and non-covalently with inositol 1,4,5 trisphosphate. (Gene Ontology, GO_0070679)
Link: http://amigo.geneontology.org/amigo/term/GO:0070679
Set type: molecular function
Association: gene-molecular function associations from curated gene annotations
Measurement: association by literature curation

Genes (11):
- RPH3A (rabphilin 3A)
- TRPC4 (transient receptor potential cation channel subfamily C member 4)
- TRPC5 (transient receptor potential cation channel subfamily C member 5)
- ITPR1 (inositol 1,4,5-trisphosphate receptor type 1)
- TRPC3 (transient receptor potential cation channel subfamily C member 3)
- ITPR2 (inositol 1,4,5-trisphosphate receptor type 2)
- TRPM2 (transient receptor potential cation channel subfamily M member 2)
- TRPC6 (transient receptor potential cation channel subfamily C member 6)
- TRPC1 (transient receptor potential cation channel subfamily C member 1)
- ITPR3 (inositol 1,4,5-trisphosphate receptor type 3)
- CYTH2 (cytohesin 2)
